Gene set: PMC10873402__F5
Species: Homo sapiens
Database: Harmonizome dataset PFOCR Pathway Figure Associations 2024
Description: JAK-STAT signaling pathway (Pathway Figure Optical Character Recognition, )
Study: PMC10873402
Link: https://pfocr.wikipathways.org/figures/PMC10873402__F5.html
Set type: pathway
Association: protein-pathway associations extracted from figures in published literature
Measurement: association by literature curation

Genes (124):
- CNTFR (ciliary neurotrophic factor receptor)
- IL27RA (interleukin 27 receptor subunit alpha)
- IL24 (interleukin 24)
- LEPR (leptin receptor)
- HRAS (HRas proto-oncogene, GTPase)
- JAK2 (Janus kinase 2)
- OSMR (oncostatin M receptor)
- IFNA8 (interferon alpha 8)
- CSF3R (colony stimulating factor 3 receptor)
- PRLR (prolactin receptor)
- IL2RG (interleukin 2 receptor subunit gamma)
- IL2 (interleukin 2)
- IL7R (interleukin 7 receptor)
- THPO (thrombopoietin)
- IL4R (interleukin 4 receptor)
- IL3 (interleukin 3)
- PTPN6 (protein tyrosine phosphatase non-receptor type 6)
- RAF1 (Raf-1 proto-oncogene, serine/threonine kinase)
- AKT1 (AKT serine/threonine kinase 1)
- CSF2RB (colony stimulating factor 2 receptor subunit beta)
- IFNA16 (interferon alpha 16)
- IFNAR1 (interferon alpha and beta receptor subunit 1)
- PIK3CD (phosphatidylinositol-4,5-bisphosphate 3-kinase catalytic subunit delta)
- IFNW1 (interferon omega 1)
- IL12A (interleukin 12A)
- PIK3CA (phosphatidylinositol-4,5-bisphosphate 3-kinase catalytic subunit alpha)
- STAT5B (signal transducer and activator of transcription 5B)
- IL7 (interleukin 7)
- IFNA21 (interferon alpha 21)
- IFNK (interferon kappa)
- IFNA4 (interferon alpha 4)
- STAT4 (signal transducer and activator of transcription 4)
- IL5RA (interleukin 5 receptor subunit alpha)
- SOS2 (SOS Ras/Rho guanine nucleotide exchange factor 2)
- CRLF2 (cytokine receptor like factor 2)
- IL21 (interleukin 21)
- IL2RA (interleukin 2 receptor subunit alpha)
- IFNE (interferon epsilon)
- CSF3 (colony stimulating factor 3)
- IL5 (interleukin 5)
- IFNL1 (interferon lambda 1)
- IL9R (interleukin 9 receptor)
- IFNGR1 (interferon gamma receptor 1)
- IL6R (interleukin 6 receptor)
- PIK3R3 (phosphoinositide-3-kinase regulatory subunit 3)
- IL15 (interleukin 15)
- IL20RB (interleukin 20 receptor subunit beta)
- CSF2RA (colony stimulating factor 2 receptor subunit alpha)
- CSH1 (chorionic somatomammotropin hormone 1)
- IL11RA (interleukin 11 receptor subunit alpha)
- IL22RA1 (interleukin 22 receptor subunit alpha 1)
- GH1 (growth hormone 1)
- IL12B (interleukin 12B)
- AKT3 (AKT serine/threonine kinase 3)
- IL12RB1 (interleukin 12 receptor subunit beta 1)
- EPOR (erythropoietin receptor)
- SOS1 (SOS Ras/Rac guanine nucleotide exchange factor 1)
- IFNLR1 (interferon lambda receptor 1)
- IL13RA2 (interleukin 13 receptor subunit alpha 2)
- PIK3R1 (phosphoinositide-3-kinase regulatory subunit 1)
- IL22RA2 (interleukin 22 receptor subunit alpha 2)
- LEP (leptin)
- IFNB1 (interferon beta 1)
- IL2RB (interleukin 2 receptor subunit beta)
- IFNA14 (interferon alpha 14)
- IL21R (interleukin 21 receptor)
- IL6ST (interleukin 6 cytokine family signal transducer)
- IL9 (interleukin 9)
- IFNA1 (interferon alpha 1)
- IFNL2 (interferon lambda 2)
- IL12RB2 (interleukin 12 receptor subunit beta 2)
- IFNL3 (interferon lambda 3)
- EPO (erythropoietin)
- STAT5A (signal transducer and activator of transcription 5A)
- IFNG (interferon gamma)
- PIK3R2 (phosphoinositide-3-kinase regulatory subunit 2)
- OSM (oncostatin M)
- AKT2 (AKT serine/threonine kinase 2)
- GRB2 (growth factor receptor bound protein 2)
- MPL (MPL proto-oncogene, thrombopoietin receptor)
- IFNGR2 (interferon gamma receptor 2)
- PIK3CB (phosphatidylinositol-4,5-bisphosphate 3-kinase catalytic subunit beta)
- LIF (LIF interleukin 6 family cytokine)
- IL3RA (interleukin 3 receptor subunit alpha)
- PRL (prolactin)
- IL17D (interleukin 17D)
- IL13RA1 (interleukin 13 receptor subunit alpha 1)
- IL23A (interleukin 23 subunit alpha)
- IL15RA (interleukin 15 receptor subunit alpha)
- TSLP (thymic stromal lymphopoietin)
- IFNA7 (interferon alpha 7)
- IFNA17 (interferon alpha 17)
- PTPN2 (protein tyrosine phosphatase non-receptor type 2)
- IL20 (interleukin 20)
- IRF9 (interferon regulatory factor 9)
- LIFR (LIF receptor subunit alpha)
- STAT1 (signal transducer and activator of transcription 1)
- STAT6 (signal transducer and activator of transcription 6)
- IL20RA (interleukin 20 receptor subunit alpha)
- MTOR (mechanistic target of rapamycin kinase)
- JAK3 (Janus kinase 3)
- IFNAR2 (interferon alpha and beta receptor subunit 2)
- IL10RB (interleukin 10 receptor subunit beta)
- STAM2 (signal transducing adaptor molecule 2)
- PTPN11 (protein tyrosine phosphatase non-receptor type 11)
- IL6 (interleukin 6)
- STAT2 (signal transducer and activator of transcription 2)
- JAK1 (Janus kinase 1)
- IL10RA (interleukin 10 receptor subunit alpha)
- IL13 (interleukin 13)
- IL23R (interleukin 23 receptor)
- CSF2 (colony stimulating factor 2)
- TYK2 (tyrosine kinase 2)
- IFNA2 (interferon alpha 2)
- IL11 (interleukin 11)
- CNTF (ciliary neurotrophic factor)
- IL4 (interleukin 4)
- STAT3 (signal transducer and activator of transcription 3)
- GHR (growth hormone receptor)
- CTF1 (cardiotrophin 1)
- IFNA10 (interferon alpha 10)
- IL10 (interleukin 10)
- STAM (signal transducing adaptor molecule)
- IFNA5 (interferon alpha 5)
